Organism: Homo sapiens
Source: ChEA3, ARCHS4 co-expression library
Content: the 300 genes whose expression follows the factor's most closely across public RNA-seq samples

Co-expressed genes (300):
DNASE1L2, MSLNL, WFIKKN1, KAZALD1, RAB26, RABL6, FZR1, RNF225, DMPK, ACP4, OR6L2P, MCRIP2, LRFN4, SLFNL1, CIMAP1B, EME2, SPSB2, P2RY11, MAP3K12, BRICD5, RECQL4, ZNF446, E4F1, GGCX, JMJD8,
HAGHL, MFSD12, TMEM184A, PRR25, ZNF276, ZNF831, TMC5, SLC33A2, TFAP2A, LENEP, RAB11FIP3, TRIM41, CSNK1D, ST3GAL2, MCCD1, ANTKMT, CACTIN, CDT1, TEX2, HEXIM1, PAQR4, TMEM120B, ZNF324, LRRC24, IER5L,
ZNF646, DUS1L, HSD17B1P1, CIMAP1A, H2AC19, SPHK2, UFSP1, H3C15, H3C14, MC1R, ZBTB45, ZFPM1, PKMYT1, ARHGDIA, RTEL1-TNFRSF6B, GLI4, TSSK5P, CBX8, TLCD1, RNF224, TAS1R3, ZNF629, BEST1, SAMD11, SURF6,
GPR179, RNF40, PTOV1, TONSL, BRD9, PRSS53, METRN, RRP7A, PGP, SLC46A1, AMH, STK11, B3GALT4, MSH4, MPI, MZF1, MID1IP1, CIRBP, HPDL, NDUFB10, SMAD6, MAMDC4, TMPRSS9, H2AC21, GSTT1,
LENG9, GIPC3, GMPPB, CCDC78, ZBTB45P2, FSCN2, GGA3, H3C8, MBD3, PUS1, ASB6, C1QTNF8, SLC25A10, CIAO3, LZTR1, MED16, CABLES2, HCFC1R1, EMG1, DVL2, GLIS2, DNAH17, ZNF79, H4C15, SIX5,
C20orf204, H3C13, SLC35B2, MYO19, POLR3H, WDR24, MLST8, SENP3-EIF4A1, LONP1, CICP16, TAF10, WASH6P, NTN3, CAMTA2, RHOF, SLC16A3, TBL3, CARD14, NQO2, DDIT4, ZNF687, MORN1, NLE1, CTU2, H3C1,
EPN1, ENOSF1, RPP25, TRAF4, SLC27A1, CSPG4P11, ANKLE2, RUMY1, LRRC14, ECI1, UBE2S, TAF1D, RCE1, PGAM5, PPP1R35, CCDC24, DBNL, SHARPIN, SCAND2P, SOX12, AVPR2, HSD17B1, ARRDC1, AKT1S1, P2RX2,
IRF2BP1, FOXD4L4, SLC38A10, GPR151, SPIRE2, RPS3AP2, THEM6, TMEM134, FBXL22, HGS, TNFSF9, CBX2, DBP, PLCD3, MCMDC2, RPL4, HOXC11, HEMK1, KCTD13, ADM5, WDR90, TNRC18, ARFGAP2, KRT8P29, ERF,
THAP7, PLEKHH3, ZACN, SLC50A1, LRRC8E, RMND5B, MIDN, MOGS, SSR4P1, BTBD2, NAXE, RCCD1, ZDHHC11, H2BC15, NOL3, METTL25B, ARFRP1, SLC9A5, RHOBTB2, CITED4, PHOX2A, CBX4, SARM1, HDAC10, SREBF1,
PKN3, TRIM65, NPTX1, ZBTB12, HYPK, HSF1, SAPCD2, LRWD1, FANCA, FBXL9P, SLC34A3, FOXO6, PDF, INTS11, SFXN2, MRI1, HMG20B, MEPCE, SETD1A, PYCR3, ATN1, SLC12A4, SCRIB, H2AX, SACK1H,
MROH6, CHRND, ZNF213, ZNF653, RNF215, H4C16, ZNF580, MST1, ZNF598, HPS6, KRT87P, CCDC57, STUB1, RPTOR, GRK6, SLC4A2, GATC, PRRG2, CLUH, SACK1E, DOT1L, KREMEN2, MAZ, DIPK1B, SPRYD4,
VPS9D1, CCNF, MAVS, TYSND1, ASPSCR1, PAK4, IER2, TRIM11, CASKIN2, BBC3, FAAP100, RBM15B, PI4K2A, ARHGEF39, CGB7, SYDE1, VARS2, TELO2, EIF4A1, MVB12A, FBXL19, MAFK, PPFIA3, FOXM1, VPS4A

Transcription factor: TIGD5 (tigger transposable element derived 5)
